methylcrotonoyl-CoA carboxylase activity
Sus scrofa, Gene Ontology annotations

Catalysis of the reaction: 3-methylbut-2-enoyl-CoA + ATP + bicarbonate = trans-3-methylglutaconyl-CoA + ADP + 2 H+ + phosphate.

Identifier: GO:0004485
Synonyms: MCCC activity
Parent terms: is a CoA carboxylase activity
Aspect: molecular function
Evidence codes: IBA biological aspect of ancestor; IEA electronic annotation

Genes annotated directly (2):
- MCCC1 (methylcrotonyl-CoA carboxylase subunit 1): contributes to, IEA
- MCCC2 (methylcrotonyl-CoA carboxylase subunit 2): contributes to, IBA; IEA | enables, IEA
